Phenotype: Short hard palate
Species: Homo sapiens
Database: Human Phenotype Ontology gene annotations
Description: Distance between the labial point of the incisive papilla to the midline junction of the hard and soft palate more than 2 SD below the mean (objective) or apparently decreased length of the hard palate (subjective).
Identifier: HP:0010290
Synonyms: Decreased length of hard palate
Parent terms: is a Abnormal hard palate morphology

Genes with this phenotype in their diseases (4):
- SNRPB (small nuclear ribonucleoprotein polypeptides B and B1): Cerebrocostomandibular syndrome (ORPHA:1393, occasional); cerebrocostomandibular syndrome (OMIM:117650)
- GLI2 (GLI family zinc finger 2): holoprosencephaly 9 (OMIM:610829)
- DVL1 (dishevelled segment polarity protein 1): autosomal dominant Robinow syndrome 1 (OMIM:180700)
- WNT5A (Wnt family member 5A): autosomal dominant Robinow syndrome 1 (OMIM:180700)

Genes in whose patients this phenotype was looked for and not seen (1):
- WDR83OS (WD repeat domain 83 opposite strand): neurodevelopmental disorder with variable familial hypercholanemia (OMIM:621016, 0/14)
